Gene set: Parotid Gland Carcinoma
Species: Homo sapiens
Database: Harmonizome dataset DisGeNET Gene-Disease Associations
Link: https://www.disgenet.org/browser/0/1/0/C1335367
Set type: disease
Association: gene-disease associations curated from genetic association studies
Measurement: genetic association by data aggregation from genome-wide association and other genetic association studies

Genes (9):
PIK3CD, PIK3CG, MKI67, COL17A1, PIK3CB, PTEN, PIK3CA, TP53, MIB1
